# Spβ-2 – SP-β Prophage 2 iModulon

Organism: Bacillus subtilis 168
Source: iModulonDB, dataset nicolas
Method: independent component analysis of an RNA expression compendium
Expression variance explained: 1.06%

Member genes:
- yobU (BSU_19090): unknown [Transcription]
- sprB (BSU_19820): recombination directionality factor for the excision of the [SW|SP-beta prophage]
- yotM (BSU_19830): unknown
- S759 (new_2152853_2153170_c): intergenic region
- yotK (BSU_19850): unknown
- S761 (new_2153357_2153439_c): intergenic region
- yotJ (BSU_19860): unknown
- yotI (BSU_19870): unknown
- yotH (BSU_19880): unknown
- yotG (BSU_19890): unknown
- yotE (BSU_19910): unknown
- yotD (BSU_19920): unknown
- yotC (BSU_19930): unknown
- yotB (BSU_19940): unknown
- S762 (new_2156121_2156756_c): intergenic region
- yosX (BSU_19970): unknown
- S763 (new_2157111_2157231_c): 5'UTR of yosX
- S764 (new_2157233_2157340_c): intergenic region
- yosW (BSU_19980): unknown
- S765 (new_2157683_2157828_c): intergenic region
- yosV (BSU_19990): unknown
- yojW (BSU_19999): unknown
- S766 (new_2158288_2158723_c): intergenic region
- yosT (BSU_20010): unknown [Replication, recombination and repair]
- yosS (BSU_20020): dUTP diphosphatase
- yosR (BSU_20030): thioredoxin [Post-translational modification, protein turnover, and chaperones]
- yosP (BSU_20040): unknown
- yosQ (BSU_20050): unknown [Replication, recombination and repair]
- S768 (new_2161801_2162107_c): intergenic region
- nrdEB (BSU_20060): unknown
- yosM (BSU_20070): putative SPbeta phage subunit of nucleoside diphosphate reductase
- yosL (BSU_20080): unknown
- S769 (new_2166326_2166412_c): intergenic region
- yosK (BSU_20090): unknown
- yosJ (BSU_20100): unknown
- yosI (BSU_20110): unknown
- yosH (BSU_20120): unknown
- yosG (BSU_20130): unknown
- yosF (BSU_20140): unknown
- yosE (BSU_20150): unknown
- yosD (BSU_20160): unknown
- yosC (BSU_20170): unknown
- yosB (BSU_20180): unknown
- S770 (new_2169677_2170029_c): intergenic region
- yorZ (BSU_20200): unknown
- yorY (BSU_20210): unknown
- yorX (BSU_20220): unknown
- yorW (BSU_20230): unknown
- yorV (BSU_20240): unknown
- mtbP (BSU_20250): DNA (cytosine-5-)-methyltransferase
- yorT (BSU_20260): unknown
- yorS (BSU_20270): unknown [Function unknown]
- yorR (BSU_20280): unknown
- yorQ (BSU_20290): unknown
- yorP (BSU_20300): unknown
- yorO (BSU_20310): unknown
- yorN (BSU_20320): unknown
- yorM (BSU_20330): unknown
- yorL (BSU_20340): unknown [Replication, recombination and repair]
- yorK (BSU_20350): single-strand DNA-specific exonuclease [Replication, recombination and repair]
- yorJ (BSU_20360): unknown
- yorI (BSU_20370): unknown
- yorH (BSU_20380): unknown
- yorG (BSU_20390): unknown
- S772 (new_2185422_2185503_c): intergenic region
- yorF (BSU_20400): unknown
- yorE (BSU_20410): unknown
- yorC (BSU_20430): unknown
- yorA (BSU_20450): unknown [Cell wall/membrane/envelope biogenesis]
- pghZ (BSU_20460): phage-derived gamma polyglutamic acid hydrolase [Function unknown]
- S774 (new_2190786_2190883_c): 3'UTR of yoqY
- yoqY (BSU_20470): unknown
- yoqX (BSU_20480): unknown
- S775 (new_2191556_2193247_c): intergenic region
- yoqU (BSU_20510): unknown
- S776 (new_2193662_2194052_c): intergenic region
- yoqS (BSU_20530): unknown
- yoqR (BSU_20540): unknown
- yoqP (BSU_20550): unknown
- S777 (new_2195060_2195563_c): intergenic region
- yoqN (BSU_20570): unknown
- yoqL (BSU_20590): unknown
- yoqK (BSU_20600): unknown
- yoqJ (BSU_20610): unknown
- S778 (new_2197860_2198069_c): intergenic region
- yoqI (BSU_20620): unknown
- yoqH (BSU_20630): unknown [Cell wall/membrane/envelope biogenesis]
- S779 (new_2198766_2198847_c): intergenic region
- yoqG (BSU_20640): unknown
- yoqF (BSU_20650): unknown
- yoqE (BSU_20660): unknown
- yoqD (BSU_20670): unknown [Function unknown]
- yoqC (BSU_20680): unknown
- yoqB (BSU_20690): unknown
- yoqA (BSU_20700): unknown
- yopZ (BSU_20710): unknown
- yopY (BSU_20720): unknown
- yopX (BSU_20730): unknown
- yopW (BSU_20740): unknown
- S780 (new_2202717_2202804_c): intergenic region
- yopV (BSU_20750): unknown
- S793 (new_2216815_2217132_c): intergenic region
- yonX (BSU_20970): unknown
- yonV (BSU_20980): unknown [Function unknown]
- yonP (BSU_21030): unknown
- yonO (BSU_21040): SP RNA polymerase [Function unknown]
- S798 (new_2225094_2225336): intergenic region
- yonN (BSU_21050): DNA-binding protein HU 2 [Replication, recombination and repair]
- S799 (new_2225616_2225829): 3'UTR of yonN
- S800 (new_2225995_2226059): 5'UTR of yonK
- S801 (new_2226061_2227296): 5'UTR of yonK
- yonK (BSU_21060): unknown
- yonJ (BSU_21070): unknown [Function unknown]
- S802 (new_2228723_2229384): intergenic region
- yonH (BSU_21090): unknown
- yonG (BSU_21100): unknown [Function unknown]
- yonF (BSU_21110): unknown [Function unknown]
- yonE (BSU_21120): unknown [Function unknown]
- yonD (BSU_21130): unknown [Function unknown]
- yonC (BSU_21140): unknown [Function unknown]
- yonB (BSU_21150): unknown [Function unknown]
- yonA (BSU_21160): unknown [Function unknown]
- yomZ (BSU_21170): unknown [Function unknown]
- yomY (BSU_21180): unknown
- yomX (BSU_21190): unknown [Function unknown]
- yomW (BSU_21200): unknown [Function unknown]
- yomV (BSU_21210): unknown [Function unknown]
- yomU (BSU_21220): unknown [Function unknown]
- youA (BSU_21229): unknown
- yomT (BSU_21230): unknown
- yomS (BSU_21240): unknown
- yomR (BSU_21250): unknown
- yomQ (BSU_21260): unknown
- yomP (BSU_21270): unknown
- yomO (BSU_21280): unknown [Function unknown]
- yomN (BSU_21290): unknown [Function unknown]
- yomM (BSU_21300): unknown [RNA processing and modification]
- S804 (new_2246149_2246571): 3'UTR of yomM
- cwlP (BSU_21350): cell wall hydrolase
- yomH (BSU_21360): unknown [Function unknown]
- yomG (BSU_21370): unknown [Function unknown]
- yomF (BSU_21380): unknown [Function unknown]
- yomE (BSU_21390): unknown
- S805 (new_2262268_2262436): intergenic region
- yomD (BSU_21400): unknown [Function unknown]
- S806 (new_2263262_2263488): intergenic region
- blyA (BSU_21410): N-acetylmuramoyl-L-alanine amidase [Cell wall/membrane/envelope biogenesis]
- bhlA (BSU_21420): holin-like protein [Function unknown]
- tagC (BSU_35770): unknown [Function unknown]

Regulator: CsoR  and  SigA  and  SigK  and  SigE
Function: Temperature-responsive SP-beta prophage. Prophage, unknown, and putative metabolic genes. Response to mitomycin.
Category: Mobile Genes
Overlap with the known regulon: precision 9%, recall 93%
